Phenotype: organism stress response variant
Species: Caenorhabditis elegans
Database: WormBase phenotype annotations
Description: Animals exhibit variations in response to stress stimuli compared to control animals.
Identifier: WBPhenotype:0000067
Parent terms: is a organism environmental stimulus response variant
Child terms with annotated genes: stress induced lethality variant (73); stress induced arrest variant (4); cell stress response variant (271); organism UV response variant (86); organism temperature response variant (224); organism starvation response variant (84); organism crowding response variant (3); methyl methanesulfonate response variant (3); organism ionizing radiation response variant (148); organism osmotic stress response variant (118); organism pathogen response variant (862); organism desiccation response variant (44); organism oxidative stress response variant (351); organism electrophilic stress hypersensitive (18); rhythmic tolerance to stress variant (1); organism hypersensitive interstrand cross link agents (8); hypoxia response variant (67); anoxia response variant (20); organism response to gravitational force abnormal (4)
Further genes annotated only to more specific terms: 1684

Genes whose perturbation gives this phenotype (36):
- atg-3 (Ubiquitin-like-conjugating enzyme ATG3): (allele) WBPaper00042320
- cyc-1 (Cytochrome c domain-containing protein): (RNAi) WBPaper00006533
- dpy-10 (Cuticle collagen dpy-10): (RNAi) WBPaper00053771
- rpn-6.1 (putative 26S proteasome regulatory subunit rpn-6.1): (RNAi) WBPaper00044098
- epg-8 (MRG domain-containing protein): (allele) WBPaper00042320
- dpy-2 (Cuticle collagen dpy-2): (RNAi) WBPaper00053771
- egl-9 (Hypoxia-inducible factor prolyl hydroxylase): (allele) WBPaper00035435
- sir-2.4 (NAD-dependent protein deacetylase sir-2.4): (RNAi) WBPaper00044160
- frh-1 (Frataxin, mitochondrial): (RNAi) WBPaper00025031
- pmk-1 (Mitogen-activated protein kinase pmk-1): (allele) WBPaper00040453
- cku-70 (Ku domain-containing protein): (RNAi) WBPaper00026717
- cox-5B (COX5B-domain-containing protein): (RNAi) WBPaper00006533
- eif-2alpha (Eukaryotic translation initiation factor 2 subunit 1): (allele) WBPaper00053567
- dpy-7 (Cuticle collagen dpy-7): (allele) WBPaper00053771; (RNAi) WBPaper00053771
- frpr-18 (FMRFamide peptide receptor frpr-18): (allele) WBPaper00065376
- col-121 (Nematode cuticle collagen N-terminal domain-containing protein): (RNAi) WBPaper00024920
- epg-6 (Ectopic P granules protein 6): (allele) WBPaper00042320
- dpy-3 (Nematode cuticle collagen N-terminal domain-containing protein): (RNAi) WBPaper00053771
- T14B4.19 (Tantalus domain-containing protein): (allele) WBPaper00053771; (RNAi) WBPaper00053771
- smf-3 (NRAMP-like transporter smf-3): (RNAi) WBPaper00024915
- T02H6.11 (Cytochrome b-c1 complex subunit 7): (RNAi) WBPaper00006533
- vhl-1 (von Hippel-Lindau tumor suppressor homolog): (allele) WBPaper00035435
- hif-1 (Hypoxia-inducible factor 1;PAS domain-containing protein): (allele) WBPaper00035435
- pas-6 (Proteasome subunit alpha type-1): (RNAi) WBPaper00044098
- icd-2 (Nascent polypeptide-associated complex subunit alpha): (RNAi) WBPaper00041512
- pmr-1 (Calcium-transporting ATPase): (RNAi) WBPaper00024915
- nsy-1 (Mitogen-activated protein kinase kinase kinase nsy-1;mitogen-activated protein kinase kinase kinase): (allele) WBPaper00037959
- osm-1 (Intraflagellar transport protein osm-1): (allele) WBPaper00003582
- skn-1 (BZIP domain-containing protein;Protein skinhead-1): (RNAi) WBPaper00053771
- mpk-1 (Mitogen-activated protein kinase mpk-1): (RNAi) WBPaper00044098
- ogt-1 (UDP-N-acetylglucosamine--peptide N-acetylglucosaminyltransferase;protein O-GlcNAc transferase): (allele) WBPaper00038233
- F26E4.14 (ncRNA): (RNAi) WBPaper00006533
- icd-1 (Transcription factor BTF3 homolog): (RNAi) WBPaper00041512
- cku-80 (ATP-dependent DNA helicase II subunit 2;Ku C-terminal domain-containing protein;Ku_PK_bind domain-containing protein): (RNAi) WBPaper00026717
- pdf-1 (Pigment dispersing factor homolog pdf-1): (allele) WBPaper00065376
- ndub-7 (NADH dehydrogenase): (RNAi) WBPaper00006533
